# outer CP in temporal polar cortex

Organism: Homo sapiens
Source: Harmonizome dataset Allen Brain Atlas Prenatal Human Brain Tissue Gene Expression Profiles
Set type: tissue
Association: gene-tissue associations by differential expression of gene across tissues
Measurement: gene expression by microarray

High expression (1640):
TMCC1, TULP2, FGD2, RAET1E, PIP5K1A, AAGAB, BCL2, EIF1B, CCDC121, MUM1, BTBD9, UBP1, PSMA1, ADIPOR2, PLPPR4, ZNF717, LOC100133315, PISD, ABL1, ZNF526, ACTL10, ARHGAP10, MAN2C1, L3MBTL2, CCDC183,
VPS18, MRPL10, PI4KA, DSEL, PPP1R12B, DPY19L2P4, ENC1, ASMT, CORO1A, PPRC1, LOC100128361, EDEM2, CCDC136, FCSK, KLHL10, ZNF30, FLYWCH1, CDK3, PORCN, LONRF1, FANCC, CSKMT, TMPRSS9, BTNL8, IQCF3,
YPEL1, TTTY6B, SPANXN3, ZNF569, AIRIM, TMEM102, FABP1, TXLNGY, CLDN14, ALKBH4, CHP1, MTMR1, STMN1, ADAMTS7, HCN3, FOXRED1, LYSMD1, BMS1P2, OR1N1, TRIM27, RNF38, RPUSD2, KYAT1, OR2T33, NUDCD3,
QTRT1, OR4D5, CD2BP2, SPATC1L, CYP2C8, HCG18, MRPS17, TRAPPC1, SORL1, SNORD14E, KCTD2, ANKRD50, RAMP2-AS1, TMEM132A, SNX22, NAA15, CHKB, HERC3, GALE, POM121L8P, LOC100128398, UTP4, SNIP1, THBS1, BCL2L1,
PNKP, SCAMP5, FAAP24, DNAJB2, SCRT1, HAS2, EIF4A1P6, ZBTB24, SERPINB10, MYH10, TBC1D14, TIGD2, SDS, ST6GAL2, CHMP6, PHF23, PES1, AXIN1, ZNF702P, CYB561D2, ZNF250, LOC100130285, ZNF821, EIF2AK3, CCDC83,
ELL, ISG20L2, MTG2, ARMCX6, PIGH, HAX1, LOC646719, LOC440292, POLL, ARRB1, SEMA4G, RUFY4, CSRNP2, SIRT7, ZNF414, TTC36, TIMM17B, TRMT2A, PTCD1, ATP1B1, KLHL35, PLEKHM2, OOEP, KDM2B, FSCN2,
TNFSF13, FTCD, GPN2, ISLR2, ZNF184, STAG3L2, OGDH, RNF34, CPA6, ASXL1, GPR137, JMJD4, SREBF2, ARL9, RPIA, AP3M2, SPRED3, IL36A, RAB11FIP3, NFS1, ZNF346, CNN2, MET, PID1, CTAG1B,
STUM, NR2C2AP, GSTA4, TMEM186, PLA2G2D, B4GALT5, CANT1, PHF7, PCDHGB6, JPH1, STARD3, DFFB, PRY2, NUMB, C20orf96, TAF7L, ATXN7, LDHAL6A, ZFP82, PKDREJ, ZNF766, FAM194C, HPS1, AP4M1, CCL28,
RNF185, LMNTD2, TRIM65, CTU2, TARBP2, HMCES, DOK1, ATXN2L, DDI2, R3HDM1, TOR1B, NAA60, CCT5, SGSM3, NCBP2, MGRN1, BOLL, FGF16, NTHL1, SHISA2, ILF3-DT, CACNB3, DRICH1, DNM3, RAB24,
EVI5L, BRSK1, C1orf159, SLC29A2, WASHC2A, ABR, ASGR2, CHD6, CAMKK1, YWHAG, MEPE, WDR82, NKAIN1, AMER2, THAP3, DTNB, DPM2, OTUD6B, ZNF37A, SCYL1, PYDC1, MAP3K4, PRDM4, SRD5A1, GRAP2,
ANAPC5, ZBTB7C, PDE12, AKR1E2, CXCR3, OR3A2, HOXB13, PPP1R9B, VPS37C, SNHG15, RBM44, CIAO3, CSNK1G3, RNF180, ZNF471, TGM6, SNX9, MTMR6, C9orf163, CZIB, FLJ42393, VPS39, DDX31, BATF3, MS4A3,
TMEM177, CD96, TMEM139, AFMID, OTUB2, PANK4, EPHA6, CSF1, NAB2, RHBG, MGC27345, MOGS, SV2C, TGM1, RAB29, ST3GAL6, LINC00526, TMEM25, OR5H6, ZNF696, RAPGEF6, UCK2, CLRN3, RPUSD3, LOC391322,
ZNF16, TSPO, ZNF133, ATF7IP, LARP4B, GAS6, LOC100270746, NPRL2, SS18L1, C1QTNF8, EXOSC4, ZNF669, PFKM, HSFY1, MTMR14, INPP4A, TBCB, DOK4, LOC339352, P2RY8, ZMYND11, TUBA1C, NEURL4, UPP2, OR6K6,
ERLIN1, PGBD5, GPR107, PIGQ, PHF2, FASTKD4, RHOT2, TEDC1, GJC1, ANKRD36BP1, SMPD3, TMC4, H3-3A, CHD5, FLVCR1, JPT1, OCIAD2, SNAPC4, ARL8A, LOC645769, KIAA2013, RP1L1, NXPE3, GTPBP3, POU3F1,
CUEDC2, TMEM203, TNFRSF10A, RAPGEF2, RERGL, BFSP2, CBLN4, TOP3A, SMPD1, SHC4, METTL1, KIAA0930, CBY1, MACROD1, B4GALT3, PLEKHG2, TXNL4B, PGBD2, FAM187B, C22orf31, CYTH1, SETD4, HEATR3, FBXW10, HTR3B,
DENND6B, ATP8B1, MEP1A, LINC03122, RUSF1, POP7, FN3KRP, MIA3, TTC23L, GGT6, DSG1, CFAP97D1, FARSA, PLXND1, SLC35E4, SLC66A2, NDUFS5, POTEI, IL36RN, KIF3B, WDR46, TRAF4, SV2A, USP49, ADGRL3,
ZFAND2B, GMPPB, CTU1, KDM5C, SPIRE2, SARS2, LDOC1, CLPS, DHX37, ETV2, TNFRSF10D, ZNF319, VXN, CMTR2, REL, ID2, CFAP263, TECPR1, GTF3C5, ZDHHC18, FAM238C, TENM4, ABCC1, EGLN2, SPMIP9,
FCRLB, ZNF449, THOC5, FOXE1, GNL3, NLE1, CLCN7, SPIN2B, MYL6, LINC00622, SMG6, CBX3P2, LINC01098, FAM117B, MAN2B2, R3HCC1L, SUN3, SH2D4B, TRIM68, SH2D3C, TSKS, SAT2, LGI4, DUS4L, CTBP1-DT,
RBM19, EDC3, DEPTOR, UBE2O, SRF, PAQR3, EXD3, MICAL3, FZD1, PTPN4, FLT3, RNA28S5, SERAC1, OR1F1, ARIH2, SENP3, TAF6L, MIAT, TNFSF11, ZCWPW1, PRSS12, OR56B1, NBPF4, PIP4P1, HNRNPUL2,
HMGA1, PCDHB13, CACTIN, BRICD5, YPEL4, ERGIC3, OXCT2, SRGAP2, THAP7-AS1, ADCK5, FAM13A, PBDC1, AIP, TRIM69, SRRD, STON2, RHOU, MRPS21, USP20, ERGIC1, DAXX, ADAT1, DNASE1L1, ALPL, OPN1SW,
TNNC1, C11orf68, LCMT2, CACNA2D1, VWA8, TMEM53, FLJ32154, CPSF2, DNAJC14, DPYD, UBAC1, LINC00265, NKRF, KLF11, NXPE2, RNF152, INTS4, CTPS1, OSGEPL1, MDM2, HDHD5, TLCD3B, TSFM, GSS, PRDM8,
PIGO, TRIB3, ST20, BTN3A3, TSLIG3B, METTL3, PLEKHG7, GNB1L, PABPC3, MACF1, BRPF1, OSGIN1, HECTD4, ASMTL-AS1, POP5, POU2F2, C1orf185, FBXL9P, ZNF32, GMNC, SECISBP2L, FCRL5, NOP9, HAUS2, PI4KAP2,
PHKG1, ZNF883, NELFB, CLIC6, UMODL1, SLC35B4, ALDH1B1, DHX35, YPEL3, RHOBTB2, INTS11, SHOC2, SHBG, HOXB6, KICS2, GALNT2, PSMB3, SDHAF2, NAG18, KDM4A, FABP12, CES4A, TMEM51-AS1, MAP2K5, WDR83OS,
COA7, HPS6, SLC25A29, SLC41A3, SUOX, PDXDC1, RPL18, HINFP, CCDC177, FGF13, ZMYND19, DNAL4, XTBD1, WNT5B, CDA, TEDC2, TAF6, HSF4, ZNF76, SLC2A3P1, CSNK1E, ERCC6L2, TOR1AIP2, PYHIN1, MAPK3,
RERE, PDXP, GTF2IRD2P1, ZNF283, EEFSEC, CNKSR2, ADGRL2, ZNF558, SH3RF3-AS1, KIF3C, ABCA12, FLG2, FJX1, TESK2, JAML, SLFN5, FLAD1, ARL16, BLTP2, INTS7, ADD2, LIN52, C10orf71, BACE1, ABCC10,
COQ8A, HIRA, PPIL2, FST, FAM171A2, GPR156, POGZ, NUTM2E, ZMAT5, TOMM34, SPANXA1, FBXO46, RPUSD4, ARMC12, POGK, MAGEA1, OGFOD1, CHN2, GPRC5C, TMEM171, NISCH, CUL7, PEX5, RRP1B, PGBD4,
GTF2IRD1, TOLLIP, GON4L, PEPD, PROKR2, MAFIP, ASB7, LGALS9B, CYP2W1, AMPD2, STK31, CHLSN, SUGP1, HCAR3, COQ8B, PABPC1, NEK10, BRD4, ERICH3, GOLGA2P10, ATRIP, ZNF706, NHP2, TAF1C, NEURL3,
NOCT, MCOLN1, FOXQ1, TMEM234, ATP2A2, BSDC1, LOC100133131, OR10H3, GID8, CDKL5, TNFRSF10B, TMEM184B, ZNF322, BCS1L, RNF144A, ATAD3A, DDX17, LRRC75A, CSK, TIRAP, ABCC3, LIPE, P3H4, PCNX4, RPS3A,
MAST2, SNHG20, BLOC1S4, RRP9, AKIRIN2, SLCO5A1, CCDC158, GGT7, CYP21A2, TKFC, ZNF217, PMVK, TEN1, MX2, CDC42EP3, ZNF691, SEC14L1, GLYCTK, PGLS, PCED1A, MRPL46, OTUB1, RPLP0P2, RIC3, IGSF3,
CC2D1B, TTC28, BAIAP2L1, ZNF862, INTS5, SYNE3, SMG7, C19orf73, ADAR, SPIN2A, BSCL2, PRRT3, KLHL22, MBTPS1, SNHG17, SEMA4D, EPC2, STXBP1, C6orf141, C12orf57, RNF31, CBLB, TRAK1, LSM14B, CRIP3,
VMA12, GPAM, CPSF4L, SMG1P1, INTS2, TSC22D1, TACR2, KCTD5, ISCU, RPS26P11, CDH13, JPX, DCTPP1, COX6B1, DCTN3, PRELID1P1, TNS2, NUP93, AARS2, TMEM39B, ORC5, ECT2L, SPANXD, CHMP7, ZNF488,
PRKRA, DDX49, CCNO, FRMD3, NOP16, AKAP1, MON1A, H4C3, BCL7A, TK2, SLC45A1, GOT2, PPP5C, FSCN1, COL9A2, FIBCD1, MARCHF9, B4GALNT1, AAK1, TTBK2, GRIN1, THRB, ZNRF4, CCDC51, DCAF11,
OR1L6, TBC1D7, KCNJ1, C21orf91, BTBD2, ZSWIM5, DUSP28, ZNF18, AKT3, ANKRD13D, PLXNC1, FAM174C, PRR3, SH2D7, APOC4, ZBTB41, CRAMP1, SMARCAD1, CYP1A1, CYP2D6, ETFB, ACCSL, LOC728739, TSTD1, HDGFL2,
SYT16, FGD1, ERRFI1, SNX20, SMYD5, CYB5R2, PPP1R10, GPR176, PFDN2, SLC22A14, LOC440934, PRMT6, ERAL1, PDCD11, EEF2, OR6N2, SPNS1, CAPN3, SPRY1, SYCP2, TNFRSF10C, ZNF576, IL2RG, NIPAL4, VARS1,
TERF2, DUSP2, CENPT, GOLGA2P7, PARP2, NUBP2, NUDT14, HPDL, CHPF2, HSDL1, LCE2B, DPPA4, LINC02908, ATAD3B, SMPDL3A, CPN2, FAM193B, HDHD3, CCDC85B, TXNDC2, ADCK2, INTS13, TSNARE1, GOLM2, AKAP10,
F11R, IER3, ZNF837, CHCHD1, GNAZ, TAF1L, RHOBTB1, C6orf89, LOC171391, CLDN17, TTC9C, SHISA5, GPR161, HS6ST1, CYBC1, ARPC3, VPS37D, ZNF428, MTMR8, TSPEAR-AS2, ZC2HC1A, PRKCZ, DRP2, IRF4, OSMR,
FANCG, CAPN1, SMARCD1, ZNF440, EXOG, WDR27, USP22, AP5B1, BLVRA, LOC79160, SLC35B2, UNC5A, RNF2, PLPP5, TRAPPC4, CIRBP, LALBA, SIRT5, KRTAP5-5, CBLC, OR1C1, TRMT2B, POLRMT, CD24, E4F1,
PTP4A2, CIRBP-AS1, ZNF662, NR2F1, RTL6, ABCG1, EOLA1, CGGBP1, PNPLA1, TMEM268, TMEM101, INTS4P1, TRAPPC3, WDR74, GPRIN1, ADPRS, KMT5A, TRMT44, PQBP1, DNAAF2, GUSBP1, SPRY3, LINC00615, PLXNA2, MTX1,
ABHD16A, DPH5, EIF2B5, TGFB2, HSD17B3, TBC1D10C, ITPKC, CADM3, GABRA6, LSM4, CSN3, CAP2, NCS1, TRIM32, GMDS, RPSAP9, SEC61B, RNF24, CFHR5, TIMM10, UBL5, NOC4L, NEIL1, AMMECR1L, ZNF628,
PTH2, ZNF551, TUBA1A, NDUFC2, TSPY1, USP35, NUP58, USP21, SLC25A28, CDH4, TRPC4AP, CCDC149, PARP16, AFDN, SEMA3F, SMPD4, PICK1, NOS2, ZNF804B, EIF3D, MOSMO, ARL15, MRPL45, IGLL1, HEXD,
SEMA7A, FAM53C, MLST8, TOP1, CIAO2B, AGAP9, TERT, RCOR1, RABEP2, CCDC28B, SLITRK4, PKDCC, KRTAP12-4, UCHL1, WNK2, KRT79, RGPD1, UBAP2, GRIPAP1, LYPLA2, FAM161B, SLC25A16, IPO4, ARMC7, KBTBD4,
AKR1A1, RBCK1, C11orf24, PRR16, RALGDS, CNTN2, GMPPA, TMEM219, REXO1L1P, LINC02915, TAS2R40, CTC1, PAG1, LOC728743, CELF1, SERP2, KLF7, ACP4, C9orf50, POU3F3, IMP3, GRAMD1A, PRORSD1P, TENT4A, ARMS2,
LINC02076, GUCY1B2, MS4A12, TNNI1, UBR4, ACTL6B, PSEN2, GABRG3, SERPINB8, ZC3H10, TPRN, OTUD5, CORO7, KRT16P2, LINC00324, CCDC166, MAMDC4, MPND, PDE7A, DLGAP1, ZNF75A, PRKN, TMEM140, SUGP2, BCAS3,
MXD1, ZNF710, PTPN5, FAM171A1, GAMT, ADCY3, MIF4GD, SELENOH, SLC27A3, DPYSL3, CYP4A11, RANBP2, ITGA8, HYLS1, WNT16, QTMAN, SH3RF3, BOK, ARFIP2, MARCKSL1, TMEM63B, SPINK2, DEPDC5, DOHH, EMC10,
FICD, EDRF1, MCRS1, PYGO1, WRAP53, WDR59, CRMP1, MIIP, TIMM23, FIBP, TWF2, CUTALP, ITPA, SND1-IT1, EIF4A1, PYY2, VPS33B, SNHG32, ZGLP1, APBB1, MIA2, DDX19B, RPL35, ZNF485, LRRN4CL,
DKK4, DLG4, CEP162, ZNF79, METTL17, MALSU1, FBLIM1, CAMK2B, GFUS, HOXA9, PUM2, MDN1, NR1H4, PANK2, XPO5, ZBTB44, PCF11, NFRKB, ZNF484, COA3, SMA4, SLC39A1, SCAND1, RAB33A, ALG3,
PAQR4, PELO, UNC119, KLHL15, NAPSA, ZMAT2, SDHAF1, APEH, VPS33A, CATSPERQ, TDRP, TUBB, SACK1F, CDHR3, CTRC, TANGO6, POLR3E, YKT6, TRMT1, TMCO6, GPR151, JAKMIP3, B3GNT5, DKKL1, PRDX2,
WDR6, GPSM1, HBEGF, PPY2P, VMO1, ATMIN, DPH7, SMYD3, NFKBIL1, LY6E, TUBAP2, LRRC14, KCTD14, SVBP, NKIRAS2, LIX1L, CNTD1, SMYD4, OCM2, NPB, FCER1A, PFN3, RPL31P11, IHH, LMOD2,
TBCC, TAL2, ZDHHC5, ALS2, TIPE1, CLTCL1, LINC00442, ZBED4, UBE2J2, TRIM54, POLR2G, CNNM3, MED12, RMDN2, DTX1, OR2V2, ZNF106, MYO1H, TMEM121, LOC402644, IL26, OSBPL6, P2RY4, LINC00543, FAM184B,
RUVBL1, ZMYM3, SCNN1G, THNSL1, NORAD, MMS19, MAP7D1, TRNAU1AP, LRFN4, KRTAP10-1, KLF8, NYNRIN, DISP3, TLCD4, LRRC7, HOXB5, SLC39A3, EIF6, LAMP3, CRYBA2, POLR1C, POLR3G, ANKRD28, MTFMT, GLIDR,
PI4KB, FOXJ3, ADAMTSL4-AS1, PRM1, LRRC45, TAPT1, PRR32, MAN2A2, MGC27382, MIEF2, CAMK1G, H1-6, EXOC7, MYG1, GLI4, DNAJC6, QRICH1, CCDC9, TNIP3, IQCF5, SAMHD1, TMEM250, NPM3, ZHX1, CALM2,
TPST2, C2CD4D, SH3BP5, HYAL2, STC1, USP9Y, NSL1, BRI3, DNAJB5, OR1L4, ACSM2A, OR52W1, PRELID3A, FLOT1, ACTL7A, ADNP, TBC1D2, CLIP3, SAC3D1, SDHB, C15orf61, TRAPPC5, ZNF663P, RAB11FIP1, LRRC3,
SLX1A, IGDCC3, C6orf47, ATIC, SLC35G1, ERVMER34-1, POM121B, ASB15, APH1A, TRUB2, MAP3K19, SPRING1, LOC375196, KIF18B, VPS4A, AKR1C4, ULK1, ZNF767P, BYSL, INIP, RTL10, ASCL2, CACNG1, FRAT2, RUSC2,
WBP11, PTGES2-DT, ATCAY, KLHDC4, STRA13, MCU, LRRC8A, ENTR1P2, MAGI3, RNF166, BCKDK, MIR663AHG, CAPN8, AP3B2, PNMA6A, SUPT6H, EYS, KAT8, CACNA1E, LOC100272216, EBF2, DIAPH1, PYCR3, RSPH9, FASTKD5,
CHD8, EBNA1BP2, GSR, CACFD1, TNRC6B, MAGEB4, EMC1, NOXA1, CPLX3, UBE2M, TMEM259, CXorf65, RLIG1, ZNF671, DDX51, LOC729652, CPTP, DCHS1, TPTE2P3, PLK5, KREMEN2, SULT1C2, RNASEK, DCBLD1, PGAM5,
KCNJ11, COX7A1, SLC25A38, ZC3H18, SEPTIN5, TUT7, AUP1, DDX56, S100A5, RSPRY1, PRPF19, APOC3, ALDH3A2, ATXN7L2, C1orf35, MRTO4, CNST, IFNGR2, CDKAL1, ARPC2, TM9SF1, CD8A, C1orf216, CREB3, HFE,
PDXDC2P, LRRC4B, TMEM105, STK25, SPANXN4, RXRB, ZNF280C, GNAT2, HNRNPL, DLGAP2, CRMA, PPFIA3, PCDHGA12, MRPL15, KLHL21, C2CD4C, NADK, COL17A1, CUX1, CLPTM1, P2RY11, PRPF40B, ART3, KLHL18, ATR,
MRPL55, SLC46A1, YARS1, PTCD2, WWTR1-AS1, BTN3A1, CLBA1, DPF1, CAPRIN2, NDUFAB1, LOC100130093, GLRA2, TIGD5, GCKR, AP1M1, ZHX2, SLC25A19, DUSP7, DLGAP4, TRPS1, LTBP4, TNFAIP1, EIF3J-DT, MEGF6, ARMC5,
CRY2, HSH2D, KCNE2, DEGS2, RFXAP, EPC1, FAM151A, LOC284412, TBC1D30, KLHL25, SPATA31G1, VARS2, R3HDML, ZFYVE27, CUTA, FBXO6, MRPS18B, ZNF764, NT5DC2, PRF1, SPDYE5, MRPL32, MANBAL, RNF139, CNTN1,
SNHG11, GEMIN8P4, DACT1, PAX2, PRMT5, EDC4, SS18L2, NLGN2, PRSS22, CD99P1, LOC100287525, CCT2, CHST8, MST1, C9orf78, CENPB, ZPBP2, RNF5, STK32C, UBE3C, HARS1, NLRC5, CCT7, CDK7, MED24,
LDB1, IMPDH1, LOC100289230, ZNF462, PRM2, GNB1, SLC6A10PB, ACTR1A, LOC100130815, EIF3C, METAP1, MED22, ZNF565, CTDP1, PAM16, LOC400756, CERKL, USH1G, RPAIN, BCL2L14, SLC38A7, XPO6, RPL7A, INTS3, RUVBL2,
ZZEF1, MYH2, SLC26A8, ZNF624, SACK1H, BBC3, LOC388242, USP19, APBA2, SNHG7, ELP6, ZNF57, RPS6KB2, INHBA, USP11, MAGI2, TBCK, EEF1A1P9, DNM2, IMPDH2, RFNG, CDK5RAP3, PPOX, FUCA1, AMER1,
EIF3I, GNAQ, SLCO1B7, SMAP2, KAT5, IL27RA, SGK1, DEFB104A, GSTP1, NEU3, TRIM62, SLC10A1, LCA5L, NOP2, BRAT1, OR51G2, SLC19A4P, TMEM81, TSEN2, SLC39A7, SRP14, MRPL4, TGFBR1, GPRASP2, TCAP,
SUPV3L1, RPL9, CLEC16A, PSMB1, RGS12, CIMAP1A, SLC67A2, RAB17, PLA2G2A, DECR2, LOC100507530, CHSY1, XRCC6P5, GGN, SF3B5, S100P, MYD88, NEU1, PCED1B, POLD2, GABPB1-IT1, REC8, PJA1, OR9Q1, RBFOX2,
XIRP1, MB, LOC400590, CATSPERG, TEX35, LOC90784, RNF123, HEY1, FAM3A, KIRREL3, LOC100288367, ABCA4, MRM2, MEIS3, TRIM13, ASB13, FBXO48, COL28A1, DALRD3, PARVB, PCID2, HRK, ZNF692, EPB41L4A-AS1, OVCH2,
LDAH, PDE1A, LOC100288893, CSH2, SLC16A2, AQP11, TMEM154, DRC7, PER1, ACAD10, CORO2A, ARF5, TUBB4A, MAP10, APOBEC4
